lipase activator activity
Sus scrofa, Gene Ontology annotations

Binds to and increases the activity of a lipase, an enzyme that catalyzes of the hydrolysis of a lipid.

Identifier: GO:0060229
Parent terms: is a enzyme activator activity
Child terms with annotated genes: phospholipase activator activity (11); sphingomyelin phosphodiesterase activator activity (2); lipoprotein lipase activator activity (3)
Aspect: molecular function
Evidence codes: IEA electronic annotation

Genes annotated directly (3):
- FABP4 (fatty acid binding protein 4): enables, IEA
- ABHD5 (abhydrolase domain containing 5, lysophosphatidic acid acyltransferase): enables, IEA
- APOA5 (apolipoprotein A5): enables, IEA

Further genes annotated to more specific terms (15):
APOC2, APOH, ARF4, ARL1, BTK, CCL3L1, FYN, GPIHBP1, LCK, NSMAF, PDGFRA, PDGFRB, PLAA, SRC, STX4
